# thyroid carcinoma

Organism: Homo sapiens
Source: Enrichr library OMIM Disease
Set type: genes associated with a disease
Resource: http://www.omim.org/downloads

Genes (17):
- GOLGA5 (golgin A5)
- HRAS (HRas proto-oncogene, GTPase)
- MINPP1 (multiple inositol-polyphosphate phosphatase 1)
- NCOA4 (nuclear receptor coactivator 4)
- NDUFA13 (NADH:ubiquinone oxidoreductase subunit A13)
- NMTC1
- NRAS (NRAS proto-oncogene, GTPase)
- NTRK1 (neurotrophic receptor tyrosine kinase 1)
- PCM1 (pericentriolar material 1)
- PRKAR1A (protein kinase cAMP-dependent type I regulatory subunit alpha)
- PTCPRN (Papillary thyroid carcinoma with papillary renal neoplasia)
- PTEN (phosphatase and tensin homolog)
- RET (ret proto-oncogene)
- TCO (Thyroid carcinoma, nonmedullary, with cell oxyphilia)
- TRIM24 (tripartite motif containing 24)
- TRIM33 (tripartite motif containing 33)
- TSHR (thyroid stimulating hormone receptor)
